Organism: Macaca mulatta
Source: Gene Ontology annotations
Aspect: biological process
Evidence codes: IBA biological aspect of ancestor; IEA electronic annotation

Genes annotated directly (1):
- TRIP4 (thyroid hormone receptor interactor 4): involved in, IEA; IBA

Genes annotated directly: involved in, IEA (20):
- ABCE1 (ATP binding cassette subfamily E member 1)
- ASCC2 (activating signal cointegrator 1 complex subunit 2)
- ASCC3 (activating signal cointegrator 1 complex subunit 3)
- CDK5RAP3 (CDK5 regulatory subunit associated protein 3)
- DDRGK1 (DDRGK domain containing 1)
- EIF4E2 (eukaryotic translation initiation factor 4E family member 2)
- ELAC1 (elaC ribonuclease Z 1)
- GCN1 (GCN1 activator of EIF2AK4)
- GIGYF2 (GRB10 interacting GYF protein 2)
- KLHDC10 (kelch domain containing 10)
- RCHY1 (ring finger and CHY zinc finger domain containing 1)
- RNF14 (ring finger protein 14)
- SKIC2 (SKI2 subunit of superkiller complex)
- SKIC3 (SKI3 subunit of superkiller complex)
- SKIC8 (SKI8 subunit of superkiller complex)
- TCF25 (transcription factor 25)
- TRNT1 (tRNA nucleotidyl transferase 1)
- UFL1 (UFM1 specific ligase 1)
- UFSP2 (UFM1 specific peptidase 2)
- USP10 (ubiquitin specific peptidase 10)

Genes annotated directly: involved in, IBA; IEA (9):
- RACK1 (receptor for activated C kinase 1)
- ZNF598 (zinc finger protein 598, E3 ubiquitin ligase)
- SAYSD1 (SAYSVFN motif domain containing 1)
- ANKZF1 (ankyrin repeat and zinc finger peptidyl tRNA hydrolase 1)
- LTN1 (listerin E3 ubiquitin protein ligase 1)
- HBS1L (HBS1 like translational GTPase)
- NEMF (nuclear export mediator factor)
- RNF25 (ring finger protein 25)
- PELO

Further genes annotated to more specific terms (1):
MTRFR

GO term: rescue of stalled cytosolic ribosome
A process of cytosolic translational elongation that takes place when a cytosolic ribosome has stalled during translation, and results in freeing the ribosome from the stalled translation complex.
Identifier: GO:0072344
Parent terms: is a cytoplasmic translational elongation; is a ribosome disassembly
Child terms with annotated genes: CAT tailing (1); protein-RNA covalent cross-linking repair (3); rescue of stalled mitochondrial ribosome (1)
